Organism: Homo sapiens
Source: ChEA3 tissue library, muscle
Content: genes co-expressed with the factor in samples of this tissue

Co-expressed genes (300):
SSH2, RALGAPA2, PDE4D, STRN3, PPM1L, DDI2, CLIP1, KIF1B, SLC16A10, OTUD7B, DYRK1A, BEST3, PDE4DIP, USP31, PSME4, HECTD1, KDM7A, UBR2, CPEB4, ECPAS, RORA, EGF, AKAP6, B3GALNT2, PIAS2,
SFMBT1, MYPN, CH17-472G23.4, PCNT, MTPAP, EYA4, ARMC8, SMYD4, SAR1B, GIGYF2, SLC8A3, USP24, KPNA4, WHAMM, MYO18B, PDLIM3, IL12RB2, SVIL, ZXDC, USP47, FBXO32, CEP68, MAP2K6, PDE7A, NEB,
VPS13D, RMND5A, ADRB2, CLTCL1, ATG14, USP13, SYNE2, FYTTD1, CMYA5, LONRF3, SPPL2A, DMD, SOX6, UBR3, ABCA5, AC013461.1, TBC1D8, ATP6V0A1, TMEM170B, CDKAL1, WDR7, KIAA1217, ETFBKMT, OSBPL6, PCM1,
RASGRP3, AMOTL1, ACOX1, IP6K3, RNF115, F8, INSR, SLCO5A1, KALRN, PHF20, USP54, TACC2, RC3H1, ZCCHC2, SIX4, PALMD, HIVEP2, TDRD3, ZC3H12C, PCBD2, TMCC3, FBXW7, STON2, KIAA0232, PRKAA2,
NRAP, CLASP2, ZBTB44, ATOSA, FHIP1A, UBE3A, PARD3, PPARGC1B, HSPBAP1, ESR1, RIF1, TRIM72, RAB21, RPS6KL1, MRPS30, KLHL24, FBXO34, RNF144B, MDN1, TAF8, SPATA31G1, NEU3, AFF1, CACUL1, PLA2G4C,
USP15, ESR2, REV1, BKGD, ATP1A2, GOLGA4, TTN, USF3, ZZEF1, DAPK2, FGGY, P2RX5-TAX1BP3, KCNN3, PPM1A, SLC49A4, ZBTB16, HERC1, CEP350, ADCY2, TP63, SPAG9, ZNF680, USP25, FSD1L, ZYG11B,
SLC52A1, HOMER2, CLASP1, SOS2, ARK2N, HDAC4, BCL2L13, SPTB, PTPN4, XIRP2, LIMCH1, PCF11, PPARA, LRRFIP2, NRDE2, ZC3H6, MRRF, COL4A3, ANO5, KLHL8, USP38, ZBTB20, UBN2, CEP85L, ARL17B,
BMP2KL, RYR1, MKRN5P, BRD10, MAP4K1, NOL9, AC006978.6, UBXN2A, CLCN4, MYF6, NHLRC2, RBM15, KBTBD2, AOPEP, PYGO1, MYOM2, CSDE1, MPV17L, KMT2C, LNPEP, TMCC1, PGPEP1, RETREG1, SIM1, STAG3,
RICTOR, NAA25, ARPP21, ASH1L, NDUFS1, OXNAD1, MAP4, CIITA, GANC, SYNPO2, FAM185A, TBX15, ITGAD, PATJ, MTMR10, RP11-766F14.2, ABCC5, N4BP2L2, EGLN1, ZNF407, GREB1L, ZFYVE9, DPP8, RPS6KA3, SP4,
PCMTD1, MBNL1, DHODH, VWA8, RALGAPA1, EXOC8, TCP11L2, TSPYL6, CIPC, ATP8A1, CAMSAP1, TOGARAM1, ABCC9, KPNA1, ZFYVE26, AGBL1, MTMR3, TUT4, POLR3E, TXLNB, SOCS7, DENND2C, IL6R, DTNA, CECR2,
ASB11, TTC21B, ELF2, FBXO40, ARHGAP10, MED13, PPP1R3A, ZNF438, IKZF2, ATG2B, ABHD1, SNX27, SLC25A16, ROCK2, ZNF41, RP11-213G2.3, PLCL2, UTP11, LRRC30, CXCR6, GTF2IRD2B, SNX13, GPBP1L1, FGD4, APPL1,
UNC13B, MLANA, FOXJ3, ZNF106, KLHL41, ZFP3, KTN1, GCFC2, SMAD4, GPATCH2L, AKAP9, ELK4, FXR1, CASTOR3P, CNOT4, RABEP1, INO80D, AMY2B, ZBTB25, CACNA1S, HIPK3, LRRC2, ALPK3, THRB, MTR

Transcription factor: ZBTB43 (zinc finger and BTB domain containing 43)
